Relations of Homo sapiens USP17L30 in curated interaction databases, through Pathway Commons

USP17L30 interacts with ADAMTS1 (IntAct) [PMID 19615732]; BTF3 (IntAct) [PMID 19615732]; LGMN (IntAct) [PMID 19615732]; NACA4P (IntAct) [PMID 19615732]; UCHL1 (BioGRID) [PMID 32120844]; USP17L2 (IntAct) [PMID 19615732]; USP17L7 (IntAct) [PMID 19615732].